Organism: Homo sapiens
Source: Harmonizome dataset DGIdb Drug Targets 2026
Set type: drug
Association: protein-drug associations by data aggregation and curation
Measurement: association by data aggregation

Genes (8):
- CNR1 (cannabinoid receptor 1)
- ABCC3 (ATP binding cassette subfamily C member 3)
- ABCC4 (ATP binding cassette subfamily C member 4 (PEL blood group))
- ABCC2 (ATP binding cassette subfamily C member 2)
- ABCC1 (ATP binding cassette subfamily C member 1 (ABCC1 blood group))
- GPR55 (G protein-coupled receptor 55)
- GMNN (geminin DNA replication inhibitor)
- AR (androgen receptor)

Gene list: RIMONABANT
Link: https://dgidb.org/results?searchType=drug&searchTerms=RIMONABANT
